# PD135767

Organism: Homo sapiens
Source: Probes & Drugs

Targets (4):
- F2 (coagulation factor II, thrombin): biochemical pActivity 5.82
- PLAT (plasminogen activator, tissue type): biochemical pActivity 5.19
- PLAU (plasminogen activator, urokinase): covalent; biochemical pActivity 7.28
- PLG (plasminogen): biochemical pActivity 6.05
